Organism: Homo sapiens
Source: ChEA3 tissue library, skin
Content: genes co-expressed with the factor in samples of this tissue

Co-expressed genes (300):
SALL2, CRMP1, KCNQ2, TUBB2B, RCOR2, CCDC177, FGFBP3, IGFBPL1, CBX2, CAMKV, TMEM151B, WSCD1, FAM131B, LRIG1, CRABP1, IGDCC3, IGF2BP1, MEX3A, NKAIN1, SEPTIN3, PDZD4, SOX3, TMEM121B, NXPH1, LRRC4B,
PHF21B, TRIM24, BRSK2, SHD, PTPRD, TOX3, BTBD17, FIGNL2, MAGEL2, TEAD2, CACNG7, SEMA5B, RHBDL3, KIF5C, PLCH1, FXYD6, SPSB4, CRB2, COL2A1, ADGRL2, DCAF12L2, NLGN3, TMEM132B, PROM1, ADD2,
ADCYAP1R1, CTNND2, SALL4, LRRN1, PDE9A, IL17RD, TRIM71, NXPH2, NES, CALB1, MYH10, PTPRZ1, PEG10, ZDHHC22, LIN28B, GALNT17, NCAN, PPM1E, MARCKSL1, ACVR2B, SMO, SEPHS1, CACNG5, RP11-216N14.5, CENPVL1,
RP11-141O19.1, TMEM200C, LRRC3B, EFNA2, BCL9, CECR2, MSI1, KIRREL2, TTBK1, ZSCAN1, KLHDC8A, POU3F4, ADCY5, KCNH8, LIN28A, CNTFR, DPYSL3, RP1-161N10.1, TRAPPC13P1, RIMS4, RGMA, PRTG, KIF1A, NR6A1, USP44,
SLC8A3, KLHL23, GBX2, GAL3ST3, GAP43, DPYSL4, ZIC5, NELL2, HRH3, CNTNAP2, CPNE4, LRRC55, PLPPR3, ZIC3, VRTN, SOX11, TENM3, ZIC2, TMEM178B, DPYSL5, UNC13A, SOX1, PATZ1, MYCN, SFRP2,
LRRTM3, SCN4A, PHC1, POU3F2, SOX2, NASP, CRISPLD1, TAFA4, UNC5D, ARID3B, TCF3, PSIP1, ST8SIA2, DNMT3B, NLGN4X, HIC2, SNRPN, CRIP3, MGAT3, GLDC, GPC4, ALPL, PODXL2, CPXM1, CENPV,
APC2, CELSR3, SYT6, PHC1P1, RP11-364B14.3, MAGI1, EFCC1, FZD3, ENTREP2, HS6ST1, EHMT2, TTYH1, ZDHHC19, OTX2, GABRB3, EN2, SYT1, L1TD1, YBX2, PODXL, NKAIN4, KDR, PROKR1, BEND4, CHD7,
NRXN2, JPH3, CELF3, ZNF532, ZMYM3, BNIP3P9, HIP1, PURG, KCNH2, C16orf96, PCDH19, PRR36, MSH2, NMRK2, GRID2, GABRA5, CBS, MSANTD3-TMEFF1, NIPSNAP1, ARVCF, CRIPTO, RP1-302G2.5, JARID2, TMSB15A, B4GALNT4,
DTX4, ATP1A2, SCRT1, ZBTB12, OGDHL, CRYGEP, CTD-2561J22.2, COL26A1, FAT3, CTXN1, TUNAR, FGFR1, PCDH8, MACROH2A2, FNBP1L, ZNF48, KDM1A, JPH4, ENHO, GXYLT1P3, CD200, RFX4, ZSCAN10, LL0XNC01-16G2.1, TET1,
CACHD1, RAB15, N4BP3, FAM171A2, STOX2, CNMD, LLGL1, STMN3, ANOS1, CDO1, ILF3, GPC2, KLHL14, ILDR2, AIF1L, CKB, KLHDC7A, FREM2, IGFBP2, SYT4, TUBA1A, RAB3C, LY6H, TMEFF1, MSX2P1,
MMD2, GALNT8, DBN1, SLC7A3, ADGRL1, PLEKHG4B, RBPMS2, RP5-1155K23.4, STRBP, JAKMIP2, BRSK1, SSBP3, NUDT10, SCAMP5, HNRNPUP1, SYT2, SINHCAF, LMNB1, SMARCC1, GALP, NUP210, PREX1, TERF1, PIPOX, PLA2G3,
CGNL1, TSPAN18, LPL, CNPY1, TACR3, CACNG4, RIMS3, DGKK, SMARCA4, BASP1P1, SLC2A3, ANKRD24, POU3F3, AASS, KLKB1, CYP26A1, ZMAT4, DCHS1, ZFP42, SYNGAP1, GPR19, NINL, LHFPL4, IGF2BP3, RP11-554D14.2

Transcription factor: ZNF423 (zinc finger protein 423)
